Organism: Drosophila melanogaster
Source: Alliance of Genome Resources curated wild-type expression

Genes expressed here (1):
- tll (tailless): (embryonic stage 10, in situ reporter) PMID:12835380

Structure: Dd2 neuroblast
Neuroblast 2 of the dorsal deutocerebrum.
Identifier: FBbt:00005948
Parent terms: is a dorsal deutocerebral neuroblast
